Organism: Homo sapiens
Source: DisGeNET, all sources
Class: Disease or Syndrome

Score 0.3 or more (13):
GABRA1 GABRG2 GABRB1 NOS1 MAOA MAOB TNF TSPO GC GLUL LTA OPRM1 PRKDC

Score 0.1 to 0.3 (16):
CCL2, NOS2, EPOR, G6PD, GLUD1, GRIA1, HIF1A, HMOX1, INSR, PTGS1, XIAP, DLD, SH2D1A, PCK1, SLC25A13, NBAS

Score below 0.1, mostly text-mined (71):
- ALB (albumin)
- GLS (glutaminase)
- IL6 (interleukin 6)
- SLC25A1 (solute carrier family 25 member 1)
- F2 (coagulation factor II, thrombin)
- BDNF (brain derived neurotrophic factor)
- DGUOK (deoxyguanosine kinase)
- GPT (glutamic--pyruvic transaminase)
- LBP (lipopolysaccharide binding protein)
- TGFB1 (transforming growth factor beta 1)
- GLS2 (glutaminase 2)
- SERPINA3 (serpin family A member 3)
- AFP (alpha fetoprotein)
- APP (amyloid beta precursor protein)
- AQP4 (aquaporin 4)
- STS (steroid sulfatase)
- AVP (arginine vasopressin)
- BCHE (butyrylcholinesterase)
- BCL2 (BCL2 apoptosis regulator)
- CD14 (CD14 molecule)
- CLCA1 (chloride channel accessory 1)
- CRMP1 (collapsin response mediator protein 1)
- CSF2 (colony stimulating factor 2)
- DBI (diazepam binding inhibitor, acyl-CoA binding protein)
- EDN1 (endothelin 1)
- ESR1 (estrogen receptor 1)
- GABPA (GA binding protein transcription factor subunit alpha)
- CXCL1 (C-X-C motif chemokine ligand 1)
- CXCL2 (C-X-C motif chemokine ligand 2)
- HSPA5 (heat shock protein family A (Hsp70) member 5)
- IFNG (interferon gamma)
- IL1B (interleukin 1 beta)
- IL10 (interleukin 10)
- INSRR (insulin receptor related receptor)
- LAMC2 (laminin subunit gamma 2)
- NFE2L2 (NFE2 like bZIP transcription factor 2)
- OPA1 (OPA1 mitochondrial dynamin like GTPase)
- PML (PML nuclear body scaffold)
- POLG (DNA polymerase gamma, catalytic subunit)
- S100B (S100 calcium binding protein B)
- CCL4 (C-C motif chemokine ligand 4)
- PMEL (premelanosome protein)
- STIL (STIL centriolar assembly protein)
- SLC1A2 (solute carrier family 1 member 2)
- SOD1 (superoxide dismutase 1)
- TGFBR2 (transforming growth factor beta receptor 2)
- TGM2 (transglutaminase 2)
- THBS1 (thrombospondin 1)
- TTR (transthyretin)
- UCP2 (uncoupling protein 2)
- UTRN (utrophin)
- DENR (density regulated re-initiation and release factor)
- XPR1 (xenotropic and polytropic retrovirus receptor 1)
- S1PR2 (sphingosine-1-phosphate receptor 2)
- CLCA2 (chloride channel accessory 2)
- MFN2 (mitofusin 2)
- DNM1L (dynamin 1L)
- CLCA4 (chloride channel accessory 4)
- SMUG1 (single-strand-selective monofunctional uracil-DNA glycosylase 1)
- DAPK2 (death associated protein kinase 2)
- GCA (grancalcin)
- SPDEF (SAM pointed domain containing ETS transcription factor)
- NOX4 (NADPH oxidase 4)
- ISYNA1 (inositol-3-phosphate synthase 1)
- USE1 (unconventional SNARE in the ER 1)
- TWNK (twinkle mtDNA helicase)
- BMAL2 (basic helix-loop-helix ARNT like 2)
- PINK1 (PTEN induced kinase 1)
- UBE2Z (ubiquitin conjugating enzyme E2 Z)
- MTFMT (mitochondrial methionyl-tRNA formyltransferase)
- LINC01672 (long independently transcribed non-coding RNA 1672)

Disease: Hepatic Encephalopathy
UMLS: C0019151
